Organism: Gallus gallus
Source: Gene Ontology annotations
Aspect: biological process
Evidence codes: IBA biological aspect of ancestor; IEA electronic annotation

Genes annotated directly (1):
- NEXMIF (neurite extension and migration factor): involved in, IBA

Genes annotated directly: involved in, IEA (5):
BMP6, EPCAM, NOTCH1, PPM1F, RGCC

GO term: negative regulation of cell-cell adhesion mediated by cadherin
Any process that stops, prevents, or reduces the frequency, rate or extent of cell-cell adhesion mediated by cadherin.
Identifier: GO:2000048
Parent terms: is a negative regulation of cell-cell adhesion; is a regulation of cell-cell adhesion mediated by cadherin
Regulates: negatively regulates cell-cell adhesion mediated by cadherin
